# methylthiotransferase activity

Organism: Canis lupus familiaris
Source: Gene Ontology annotations
Aspect: molecular function
Evidence codes: IEA electronic annotation

Catalysis of the addition of a methylthioether group (-SCH3) to a nucleic acid or protein acceptor.

Genes annotated directly (2):
- CDK5RAP1 (CDK5 regulatory subunit associated protein 1): enables, IEA
- CDKAL1 (CDK5 regulatory subunit associated protein 1 like 1): enables, IEA

Identifier: GO:0035596
Synonyms: MTTase
Parent terms: is a alkylthioltransferase activity
Child terms with annotated genes: tRNA-2-methylthio-N(6)-dimethylallyladenosine(37) synthase activity (1); tRNA (N(6)-L-threonylcarbamoyladenosine(37)-C(2))-methylthiotransferase activity (1)
